Set: adrenomedullin
Organism: Homo sapiens
Source: Harmonizome dataset GeneRIF Biological Term Annotations
Set type: biological term
Association: gene-biological term associations from literature-supported statements describing functions of genes
Measurement: association by literature curation

Genes (39):
- VCAM1 (vascular cell adhesion molecule 1)
- ICAM1 (intercellular adhesion molecule 1)
- JUN (Jun proto-oncogene, AP-1 transcription factor subunit)
- NHERF1 (NHERF family PDZ scaffold protein 1)
- ESR2 (estrogen receptor 2)
- IL13RA2 (interleukin 13 receptor subunit alpha 2)
- CALCRL (calcitonin receptor like receptor)
- ADM (adrenomedullin)
- IL6 (interleukin 6)
- RAMP1 (receptor activity modifying protein 1)
- CFH (complement factor H)
- KDM3A (lysine demethylase 3A)
- PTEN (phosphatase and tensin homolog)
- SCTR (secretin receptor)
- GCLC (glutamate-cysteine ligase catalytic subunit)
- CALCR (calcitonin receptor)
- MYC (MYC proto-oncogene, bHLH transcription factor)
- ADM2 (adrenomedullin 2)
- MMP9 (matrix metallopeptidase 9)
- SMAD6 (SMAD family member 6)
- MAPK8 (mitogen-activated protein kinase 8)
- BCL2 (BCL2 apoptosis regulator)
- ACKR5 (atypical chemokine receptor 5)
- NPPA (natriuretic peptide A)
- CCND1 (cyclin D1)
- RAMP3 (receptor activity modifying protein 3)
- INS (insulin)
- HIF1A (hypoxia inducible factor 1 subunit alpha)
- VEGFA (vascular endothelial growth factor A)
- AKT1 (AKT serine/threonine kinase 1)
- TRPV2 (transient receptor potential cation channel subfamily V member 2)
- RAMP2 (receptor activity modifying protein 2)
- EDN1 (endothelin 1)
- SELE (selectin E)
- ESR1 (estrogen receptor 1)
- KDR (kinase insert domain receptor)
- TGFB1 (transforming growth factor beta 1)
- IL1B (interleukin 1 beta)
- JUND (JunD proto-oncogene, AP-1 transcription factor subunit)
